Gene set: H3K36me3_H1 BMP4 Derived Trophoblast Cultured Cells
Species: Homo sapiens
Database: Harmonizome dataset Roadmap Epigenomics Histone Modification Site Profiles
Set type: histone modification site profile
Association: gene-histone modification site profile associations by modification of histone near gene in cell or tissue
Measurement: histone DNA-binding by ChIP-seq

Genes (1407):
PYGB, FCN2, ZNF132, ADAM11, RBM48, ANXA5, GPR17, EIF5A2, TUBGCP3, SNORD4B, GLS2, MT1DP, CRYL1, MIR1224, SNORA27, CD300C, NPTX2, SNORA66, PROKR2, REM2, ADAMTSL3, MFSD2A, KLK15, ZPBP2, BLOC1S2,
RRP36, NIP7, ZNF473, ACHE, TSEN34, GPR39, LRRC14, ZNF77, LOC392364, ADORA2A-AS1, F13A1, TP53INP2, FAM124A, ANKRD63, TMEM37, ABCC5, MPPED1, MIR4665, GLIS3, LRRC36, CYB5R1, DENND1C, MIR92A1, ENAH, DISP3,
HNRNPA3P1, ATAD2B, MEPE, EEF1A1, NDN, ZFP28, SNORA51, SNRNP25, SNORD71, CRACR2A, CKM, PP14571, SLC28A1, MAP10, SAFB2, SLC2A10, SNORA33, RSF1, CHN2, PRPSAP1, CARD9, MIR4743, SIX6, LZTR1, RIPK1,
CCDC183, DMRT1, SLC25A29, CNTNAP1, FAM50B, PTH2, PLEKHO2, FAT4, SPESP1, SLC16A3, MIR1304, MIR4296, PDE2A, AKAP12, IDE, LINGO3, CDO1, AP1B1P1, LTBR, THRSP, ADAMTS12, KLK9, TRANK1, FLT3, HIF3A,
ZNF599, HIPK2, TCEA2, FLJ36000, EID3, SLC25A22, NDUFA10, ANKS3, CSF2RB, LRPPRC, MYOD1, SSTR2, FOXQ1, HOXA13, NOG, HSF2BP, SOX30, ASCL1, PRKAR2A, WT1, DUSP4, MIR4747, SNORA62, FZD8, MICAL3,
PKMYT1, TNFRSF1B, ZBTB39, MAP1S, SRSF1, MIR570, LOC155060, MCM3AP-AS1, RAMP1, LMF1, ZBED10P, MIR4723, BEST2, CDC27, LOC646903, NUP210L, WFDC5, SLC52A2, PABPC1L, CYP27C1, MIR4667, RAB11A, CEBPZ, FRG1, PROK2,
HTRA2, TNNI3, GPR21, KL, ZNF354B, COQ9, B4GALNT2, SPINT1, MIR4427, CNIH3, ANO5, GCNA, IGF2BP2, SMYD3, NKX2-1, RAB3IL1, IKBKG, VANGL1, SPON1, ZAP70, ZNF829, METAP1, CALHM2, ABHD6, XPNPEP1,
BPIFB6, STX6, MIR30E, TMEM229B, LOC100130705, SLC23A1, ALG1, VAT1L, SIPA1L1, SOX21, DENND2A, GLUD1, GRK7, RBM24, NAA40, GPD1L, SWI5, S100A3, C3orf70, AKR1E2, RBP5, GDAP1L1, ARPC1B, TBCC, NEUROG2,
ELOA, MIR1272, DIP2A, NPFFR1, SERF2, SNORA10, HIPK3, USP20, P2RX6, RNF217-AS1, MYRIP, FEM1B, MIR601, LOC100631378, LOC400794, MDGA2, ADRA1B, OR2Z1, RNF183, SLC16A11, KALRN, ATG4D, HNRNPA0, NIM1K, LOC375196,
SLC35F2, LDHAL6A, ZNF837, PRKAG2, RAP1A, MAGI2, ZNF518B, KCNV1, MIR21, DLX1, MIR144, PODXL, ACTN3, RNF113B, RRAGA, THUMPD2, SERPINA13P, LOC644554, ABCA13, ITGA6, CYTH2, LGALS17A, C7orf57, LOC100506548, PLA2R1,
MAP7D2, ZNF239, PPAT, LINC00479, PEX1, ATP8B1, ADRB1, RFX4, BOC, ESYT2, ITIH3, FOXM1, ATG9A, GET4, ZNF135, ADAM32, SLC30A1, PLLP, MEAK7, CDYL2, ANXA11, HNRNPK, EFNB2, GRIN2A, ATP10A,
LRWD1, EGFL7, CLSTN2, ARHGEF16, SLC22A13, SNORD82, NEUROG1, PIGP, C9orf50, MIR4689, CHRNB4, MIR3690, ADORA1, LIPT2, MLX, ST6GALNAC2, KDELR3, RAD51, IGFBP4, CNTFR, SNORC, CPD, CHSY3, LRRC37B, ING2,
KDM6B, MAP7D1, MIR2682, MYO9A, NEK6, ASCC3, DGKI, DEPP1, TMEM150C, PDGFC, SCN9A, LTO1, SORD, AKAP10, ZNF880, MIR4751, MIR632, NTN4, DYNC1LI2, GFRA2, SLC35E4, INPP5D, SNORA2B, PCSK9, ONECUT1,
TUBA8, TCP10L, TMCO4, FBP1, TRIM15, HMGA1, LOC100506585, CPEB1, TRABD2A, ANTKMT, TCFL5, KRTAP4-6, GPR75-ASB3, ACP2, LPIN3, MIR4706, RNF224, ERLN, GANAB, KAT6B, MIR525, DPYSL3, ATP6V1C2, H3C1, ABCG4,
MIR4763, TYMSOS, ZNF622, CBR3, GPR35, EXOC3L2, ZNF559-ZNF177, ZMYND15, MBL2, SCNN1B, OR2V2, C15orf40, MIR1282, DCLK2, MIR3150B, NUP153, GPR139, LOC256880, GAS2L2, STAMBPL1, MUSTN1, CDHR2, GASK1A, CAD, PRKRA,
SMYD4, FADS2, XKR8, PPIA, TESC, NXPE3, NDEL1, C1QTNF12, GRM6, PIK3R1, GOLGA2, RAET1K, TBC1D1, S100A1, TRHDE, KIF19, STRADB, HDLBP, MIR4426, MIR4651, JOSD1, FBXO44, HSF5, LOC440028, BCDIN3D,
RAB41, SLC22A23, BOLL, PPARG, INSR, DYNC2I2, VAMP2, ABLIM3, FHAD1, NPR2, CDC42, ME1, PIRT, FES, INSIG2, PPOX, MIR451B, VASH1, TAMM41, ALPG, CMPK2, DSCAML1, UCHL1, MIR3911, ZC3HAV1,
TMEM175, CHRDL2, PLA2G2F, ZNF800, FTH1P3, SND1, ANKRD29, NEURL1, PROKR1, FSCN2, LOC100507194, ZNHIT3, TERB1, SF3B5, CDC42EP2, CACNA1A, MRS2P2, FAM3D, ZFP3, TCAP, ATP1B1, MIR769, THRB, WDR6, KLHL32,
TM2D3, SLC6A20, PPP4R3A, SBF1P1, MOGAT3, ZFAND6, MIRLET7B, TMEM168, CNGA3, TGIF2-RAB5IF, RCC1L, VRK3, PTPRN, NTN5, NUDC, YBX2, BLVRB, SAC3D1, WBP2NL, CCL19, SLC22A31, SRRM4, SSTR4, MARVELD1, CBY1,
INTS14, TMED10P1, PGD, ARSI, C3P1, MIR411, ZNF597, DAPK1, AGFG2, MIR4313, GJA3, PPP1R27, FBXO41, TNFRSF10A, CEBPG, POLK, CST5, DPP7, ADRB2, NHSL3, NRG2, UNC50, SPPL3, RAB12, ITGB5,
INPP5E, LENEP, LOC100129055, MIR107, SLC34A2, RPA1, LOC100129316, GOT2, MIR1469, MTCL1, SCTR, ETV4, SYT6, TMEM92, BPIFB2, CEBPA, PAICS, NMU, HEY1, MIR940, RBM25, ACOXL, MYH6, MAT2A, ERVFRD-1,
ZFPM2, MIR4787, ZNF490, UBR4, SNORA2C, MIR636, TMEM200C, LOC93622, MIR4683, C2CD4B, MFSD2B, GUCY2EP, TNFRSF10A-DT, ZNF287, CYP8B1, PRPH, NR5A1, ARL4D, TMEM132A, ELAPOR1, GRHL2, MIR3150A, HNRNPH3, ACTBL2, TM6SF1,
MIR4644, NUDT18, ODAD2, NHLRC1, ANKRD33B, TC2N, MIR3659, KCNE1, PRDM2, ELMO2, RNASE7, MIR4520-2, SOS1, SNORA31, ZDHHC19, CRIP3, TENM4, MSRB3, SH3GL2, ADAMTS13, PPCDC, TRIM46, SPDYA, GIGYF2, SLC6A12,
AAMDC, NEUROD2, TNFSF12-TNFSF13, APBB3, FGF5, ZMAT4, ESRRA, TSLIG3A, SLC15A3, FBXO7, UNC5C, TIGD7, ECE2, MIR641, DNMT3A, RASL11B, CD24, ZNF605, SLC22A2, IHH, FRG1BP, DNAJC3, A4GALT, TAS2R41, SNORD116-8,
COX11, MARCHF3, HIRA, HTRA1, SIGLEC9, LOC100288778, ICAM5, TACC3, CETN1, CCDC86, ZNF260, RNASE1, RNF167, SPAG9, LRIG3, PANK2, KCNJ12, OVCA2, SYTL2, PRIMPOL, OR3A4P, MIR1185-2, TSSK1B, PID1, HOXA2,
MLXIP, MIR496, LYSMD4, ASPG, KCNK7, ALPL, SNORD121A, MIR298, EFNA1, ABR, PRKAR1B, CASP3, PRSS8, ABCC1, FUOM, GLI2, CRELD1, ZNF250, NODAL, LRRC8D, EPOP, VAV2, MAP2K5, FTCD, HOTTIP,
PCK1, ZNF791, GLT1D1, PRSS38, EIF4E3, NRCAM, PLA2G4B, GPR75, ANKRD12, SHLD2, ISM2, CACNA1D, HMOX1, LILRA4, CITED2, PRDM11, TTC3, AK1, SLC67A2, CTIF, ADAMTS15, SNORA12, TMEM98, CCDC51, TRIM44,
TRIM54, YES1, MGAT5, CNTLN, FAAH, SSBP4, CFAP77, TRPV1, OLFML2A, FNDC1, RPL36AL, POU6F1, MIR135B, SLC13A2, ECRG4, CD40, RASGRF2, SUMO4, C10orf88, SLC46A2, DCAF8, SNORD115-20, B4GALNT3, GTF2E2, CFAP57,
IL17REL, MIR1258, BNC1, MCPH1, APBA3, DNER, MIR3189, FKBP1B, RAX, ANKRD17, NLRC3, MKRN1, PJVK, CYP4F3, MISO1, UCP1, ANKZF1, SLC5A11, MIR4482, MIR3154, MVP, SUMO3, CDKL2, CSE1L, SOX7,
SHFL, LIPG, DRD1, HMGB2, CA5A, H2AZ1, CCNJL, HS3ST4, MYBPHL, TGM2, APOBEC3B, NASP, HCFC2, SNORD115-38, GREM1, SH3GL1, SERGEF, MIR4261, SNORA70G, HACD3, UNC45B, TRPM1, RAET1G, RIPPLY2, GMPPB,
DHRS4, MIR499B, IGFBP7, CIART, TIGD3, GP1BB, SLCO2B1, LRFN2, CFL1P1, SACK1F, EMX1, MIR410, GALE, MCC, TMEFF1, GSTTP2, UTP18, CDKN2C, FTH1, NHERF2, RASSF10, SNORD115-15, EXOC8, NDUFA6, HILPDA,
RILPL1, DRD5, SNORD81, LDHAL6B, FBXL6, MIR4269, PSME3, PCK2, AUP1, ESYT3, C5orf52, KCNN2, CLEC4GP1, ATG16L2, MIR143, MIR3687-1, MT1X, TMEM64, SNORA38B, PIK3AP1, LDB1, TSPAN2, MIR3907, C11orf71, DCAF4L2,
CD72, MARVELD3, AOC2, VPS35, ADRA1A, LOXL4, MRPS6, SCARF1, PITRM1, ATP2C2, TMEM107, ANKRD16, DENND2C, ADCY8, VAX2, TUBB2B, VSIG10L, CXCL12, VPS13C, SLC35A4, CDC25A, UBTD1, SFRP4, NLRP5, ZNF626,
MIR4450, SOHLH2, SNORA40, RPS7, MUC12, PREP, SNORD100, TINCR, STMN1, ATXN10, SYNJ2, FBXW4, DYNC1LI1, FOXN2, FAN1, CDPF1, PEG10, RNF6, CHGA, TAS2R5, COPG1, TRAK2, TAF4B, LRRC1, TM6SF2,
FIBCD1, ATP8A2, WDR26, AQP11, RASGRF1, SNORA53, RO60, MIR4520-1, SLC4A5, TF, RGCC, VAMP5, NUP50, KCNE3, SACK1A, NPC1L1, ZNF264, SF3B2, ZBTB16, CASR, NDUFB2, GAREM2, CATSPERZ, TBXAS1, HUS1B,
PRR23C, ADRA2B, MIR451A, GPX7, FOXN1, NDUFAF7, AKAIN1, ASCL2, NKIRAS1, CMKLR1, RBM7, SPDEF, CDA, MIR3917, NANP, ATP11B, ALOX5, LOC647323, TSNAX-DISC1, LOC494127, PNLDC1, MIR559, MIR4329, XKR4, C9orf78,
LOC283332, DCHS2, VPS53, MIR195, GOLIM4, ATP1B3, ABHD11, MCHR1, CYP2U1, KCNT1, GAK, MTHFSD, GCK, NCBP2, ZNRF4, DUSP9, LRAT, ADAM12, FNIP1, KLHL36, FLJ45513, LINC01558, POMK, MIR1291, NOLC1,
TMEM54, ZNRD2, ADAMTS20, MIR3132, CYP4F11, LVRN, EDN2, STK32B, ACSBG2, RIMKLA, LOC284023, MYCL, ANPEP, ANKDD1A, SNORD19, CREG2, TMEM231, DYNLT1, PAK2, LRP4, KCTD14, FIGNL1, TNFRSF10C, FSCN1, CST3,
SGPP2, FAM184B, ALDH1A2, BNIP3L, RHOB, GPR6, TMEM74B, TNFSF12, PSMB10, MT1H, MIR4513, TBX21, LOC389705, ZDHHC24, PRRC1, SHANK1, SNORA56, VAPA, PFN2, SLC25A11, MGMT, RASSF5, MIR378D1, RMI1, ZBTB47,
GNPNAT1, RRS1, SPRTN, TMEM179B, NDUFS2, UGGT2, TBC1D23, ARFGAP3, MAPK8IP2, KDM8, CLN5, RRP1B, SCN8A, KCNK12, HAGH, SLC17A5, STXBP4, KLHDC2, PLA2G4F, LCN1, DDI2, CCDC185, PDGFRA, MAGI3, SH3RF3,
C18orf63, MIR1185-1, IL17RB, BSG, SOCS7, ITPRIP, GDF15, FLJ42393, SLC25A2, TMEM129, ZNF593, SEC24A, DCAF7, SPECC1, RASGEF1A, RPS6KA1, SLC41A1, SLC1A1, LOC150935, ERO1B, ZNF592, RIC3, SYT15, NUDT14, SLC25A15,
MEOX2, MYO7A, CCDC47, UCHL5, NKX1-2, FOXP2, CACNA1B, FZD9, RHOD, CLDN4, GPD1, TRIM45, NUMBL, BSND, POR, LOC100507472, RSPO4, DUOX1, ZNF560, SNORD34, ADAM18, MIS18BP1, FGD3, SYT2, MTFR1L,
LOC253044, EVX1, LOC641367, TPTE, HECW1, SOX14, SNORD115-21, KRTAP10-6, CR2, CDCP1, H3-4, MIR212, RAB8B, FKSG29, HOOK1, DEFB1, LAMA4, PRR29, AVPR1B, SCFD2, TNS4, SPACA1, RIN3, ERGIC3, SEC14L6,
CCDC144NL, SERPINE1, RSU1, SYF2, MIR299, ZIK1, C10orf95, MAGI2-AS3, PADI6, C14orf132, ULBP1, SVIL, SHISA3, FAM78B, NUCLEOLIN, CD302, MCCC1, VIPR1, TAPBPL, HYAL4, PRSS42P, ADGRG5, SFXN5, MIR202, ZNF614,
LSS, AKTIP, ZNF454, PRUNE2, BCLAF1, SMIM15, DDIT4, LMTK3, PABPN1L, PCDH1, COCH, NWD2, WNT1, COA5, JPH1, TRIM71, MED20, BST2, NAXD, PNMA2, GAPVD1, ZNF568, CCDC136, PKD2, LCOR,
PGLYRP2, SEC14L5, ATP7B, CYP2W1, USP36, ERRFI1, ANKRD30A, XRCC6, ITIH4, MYO18A, CHODL, FAM167B, ZNF146, KCND3, NGF, CTHRC1, N4BP2L1, MYO7B, SLC27A5, EPS8L2, LINC00336, MLEC, LGI4, NOX5, TINAGL1,
URB1, UBE2H, ZBTB43, SRD5A3, DNAJB8, KCNG3, ZSCAN12, SEC61A2, OR1K1, SNORA70D, FAM20A, ZNF865, KATNAL1, HMG20B, CFD, LYPD5, FAM180A, NAA60, SEPTIN5, MINAR1, ZNF462, DDX42, C1orf50, CLPTM1L, SNORD102,
PPCS, CBY3, MRNIP, SLC26A6, SERPINE3, OXT, RUNDC1, PDZD2, CREBBP, CCNE2, CSF2, LOC100505715, ZSWIM6, EPC1, TUBB4A, PDZRN3, GAB1, MIR1229, ZNF804B, LOC255654, MIR593, TRIM7, GPR26, HES5, AFAP1L2,
MIR4517, PGF, PIM3, DMAP1, SLC5A3, TNFRSF14, NPEPL1, SRGAP1, ELMO3, SELENOV, KIF23, BATF3, PCDHGA11, DUOXA1, ZNF331, MIR376A1, SLC35D3, GPR25, RETREG2, NDUFAF6, DPYSL2, SCIMP, SERP2, PAX8, BCL10,
MIR96, VPS37B, CMTM4, NANOS1, ANKRD18B, HPSE, TSNAX, PAQR4, TRAF5, ORC6, SH3GL1P2, FLT1, TMEM177, MAPK6, CLDN3, CLXN, OR2W3, SNORD83B, TRPV3, LOC100506730, ATAD5, CLDN15, LINC00111, DANCR, TMEFF2,
FBH1, PIAS4, UNKL, CARS2, SLIT1, INSM2, LINC00174, LRRC75A, IMPDH1, FLRT2, HSPA4L, OPN3, LAT, FOXO3, KCNQ5, PSMD5, GLTP, SNORD29, C3orf80, PACS2, MAN1B1, MORN1, RXFP4, SYCP3, CFAP276,
PIK3R5, ACER2, KCNC1, SNORA15, CYP4B1, LOC100287015, ENOSF1, PFDN5, FGF4, PPP1R37, CES5A, ZNF35, PDLIM2, ZNF584, SNORD105B, MBTD1, FRMD5, PDE1C, PACSIN1, GID4, MTNR1B, AVIL, ZNF502, COL9A2, ACSL6,
C1QTNF4, SNORD15B, RIMS2, MRTFA, POLR2D, TMEM215, WWTR1-AS1, PTPMT1, A1BG-AS1, GGCT, EGFLAM, EFR3A, ROCK1P1, ALDH1B1, CRTC3, BCAN, TERT, SCGB1B2P, KCNG1, INKA1, HDAC9, LOC200726, ACTL7A, SLIT2, TNFRSF11A,
PDZRN4, CHEK2P2, CMTM1, SLC46A1, PRORSD1P, TMEM120A, ALKBH4, ABRACL, PDE1B, MSANTD3-TMEFF1, CCDC140, DOCK3, AGO1, PRR18, PTGER2, KCTD19, CST9L, LOC100630918, KIAA1958, HIPK4, MTMR4, NEUROG3, DENND1B, ZBTB40, FFAR1,
LINC01599, LCMT1, CASP7, MIR4732, LINC00588, CORT, CD244, MIR183, SNORA23, PPP3R2, PLA2G2E, MIR148A, MMS19, RIBC2, TMEM9B, LCTL, D2HGDH, B3GALT5, SNORD88B, SFRP5, PRMT6, FEZF2, DNAAF8, MIR1827, PLCG2,
PDSS2, MSH4, SYT5, LINC02897, IL27, FLT3LG, AP2A2, MST1R, OSR1, CCR10, OBSCN, SELENOW, UBE2Q2, ATP6V0D1, SNORA70, MLPH, GGA2, SRRM3, PLIN5, TMEM108, NKX2-5, CTSH, BHLHA9, HNF1A, SAFB,
MIR3064, TFAP2A, TUFT1, GATD1, KCNA7, TUBB1, WWOX
